Phenotype: coxa vara
Species: Mus musculus
Database: Mouse Genome Informatics, Mammalian Phenotype annotations of single-gene genotypes
Description: a hip deformity that includes all forms of decrease of the femoral neck shaft angle (the angle between the neck and the shaft of the femur) to less than 120 degrees; it may be congenital often syndromic, acquired, or developmental
Identifier: MP:0030790
Parent terms: is a abnormal femur neck morphology

Genes whose perturbation gives this phenotype (1):
- Col10a1 (collagen, type X, alpha 1): Col10a1<tm1Ksec>/Col10a1<tm1Ksec> PMID:9015315
